Structure: vestibuloauditory system (part 3 of 3)
Species: Xenopus laevis
Database: Alliance of Genome Resources curated wild-type expression
Description: The sensory system used for balance and hearing.
Identifier: XAO:0003195
Parent terms: is a sensory system

Genes expressed here, continued:
- tbx6.L: (NF stage 28, RNA in situ) PMID:22954963
- ptbp1.S: (NF stage 33 and 34, RNA in situ) PMID:23124965; (NF stage 24, RNA in situ) PMID:23124965
- bmi1.S: (NF stage 28, RNA in situ) PMID:8555110
- snai2.S: (NF stage 23, RNA in situ) PMID:18992330
- ptprd.S: (NF stage 29 and 30, RNA in situ) PMID:10727868
- fzd2.S: (NF stage 35 and 36, RNA in situ) PMID:22028899; (NF stage 25, RNA in situ) PMID:22028899; 1 more
- ptch1.S: (NF stage 26, RNA in situ) PMID:11165486; (NF stage 32, RNA in situ) PMID:27555585; 2 more
- foxn2.S: (NF stage 33 and 34, RNA in situ) PMID:16525939
- jag1.L: (NF stage 33 and 34, RNA in situ) PMID:12454931
- kcne1.L: (NF stage 28 to 35/36, RNA in situ) PMID:18931301; (NF stage 28, RNA in situ) PMID:18931301
- fbxl19.S: (NF stage 26, RNA in situ) PMID:26327321
- enpp2.S: (NF stage 32, RNA in situ) PMID:19598106
- rtn1.L: (NF stage 35 and 36, RNA in situ) PMID:17969151
- mapk15.L: (NF stage 25, RNA in situ) PMID:25823377; (NF stage 33 and 34, RNA in situ) PMID:25823377
- erf.S: (NF stage 28, RNA in situ) PMID:23824578
- elmo2.L: (NF stage 32, RNA in situ) PMID:25516973
- nfatc3.S: (NF stage 28, RNA in situ) PMID:16571629; (NF stage 26, RNA in situ) PMID:16571629
- lmo4.S: (NF stage 24, RNA in situ) PMID:22119055; (NF stage 28, RNA in situ) PMID:22119055
- pak1.S: (NF stage 37 and 38, RNA in situ) PMID:10794083; (NF stage 23 to 24, RNA in situ) PMID:10794083; 4 more
- mdk.S: (NF stage 28, RNA in situ) PMID:7677748
- arhgap21.L: (NF stage 28 to 29/30, RNA in situ) PMID:12711552; (NF stage 25, RNA in situ) PMID:12711552
- cdknx.L: (NF stage 26, RNA in situ) PMID:18571637
- satb2.S: (NF stage 33 and 34 to 37/38, RNA in situ) PMID:25446275; (NF stage 35 and 36, RNA in situ) PMID:25446275
- klf6.L: (NF stage 35 and 36, RNA in situ) PMID:26198170
- rrbp1.L: (NF stage 35 and 36, RNA in situ) PMID:28034797; (NF stage 29 and 30 to 32, RNA in situ) PMID:28034797
- ptpn13.L: (NF stage 28, RNA in situ) PMID:16086323; (NF stage 26 to 29/30, RNA in situ) PMID:16086323
- dll1.L: (NF stage 24, RNA in situ) PMID:18710660; (NF stage 24, RNA in situ) PMID:8100141; 4 more
- rpf2.S: (NF stage 24 to 26, RNA in situ) PMID:15254896; (NF stage 33 and 34 to 35/36, RNA in situ) PMID:15254896; 1 more
- sf3b4.S: (NF stage 25 to 28, RNA in situ) PMID:26874011; (NF stage 28, RNA in situ) PMID:26874011
- phf1.L: (NF stage 33 and 34, RNA in situ) PMID:10545244
- thbs1.L: (NF stage 33 and 34, RNA in situ) PMID:9566958
- cxcl14.L: (NF stage 28, RNA in situ) PMID:19488965; (NF stage 23, RNA in situ) PMID:19488965; 1 more
- septin5.S: (NF stage 26, RNA in situ) PMID:25403746
- zbtb11.S: (NF stage 27, RNA in situ) PMID:12112470
- pcna.L: (NF stage 26 to 32, RNA in situ) PMID:28634230
- nupr1.L: (NF stage 29 and 30, RNA in situ) PMID:11737149
- per2.L: (NF stage 35 and 36, RNA in situ) PMID:18716681; (NF stage 27 to 28, RNA in situ) PMID:18716681
- irx3.L (iroquois homeobox 3 L homeolog): (NF stage 28 to 29/30, RNA in situ) PMID:18715948; (NF stage 26, RNA in situ) PMID:19268445; 3 more
- kcnip1.L: (NF stage 1 to 35/36, RNA in situ) PMID:25499267
- sdr16c5.L: (NF stage 35 and 36 to 39, RNA in situ) PMID:22291023; (NF stage 35 and 36, RNA in situ) PMID:22291023; 1 more
- vangl1.L: (NF stage 35 and 36, RNA in situ) PMID:22028899
- serpine2.S: (NF stage 26, RNA in situ) PMID:38634469
- pou3f3.S: (NF stage 33 and 34, RNA in situ) PMID:25446275
- cdx4.L: (NF stage 28, RNA in situ) PMID:8555110; (NF stage 32, RNA in situ) PMID:21526205
- chd3.L: (NF stage 28, RNA in situ) PMID:14729263; (NF stage 28 to 35/36, RNA in situ) PMID:14729263
- klf11.L: (NF stage 32, RNA in situ) PMID:26198170; (NF stage 40, RNA in situ) PMID:26198170; 1 more
- myf5.L: (NF stage 32, RNA in situ) PMID:19035338
- pou4f4.S: (NF stage 35 and 36, RNA in situ) PMID:11401395; (NF stage 33 and 34, RNA in situ) PMID:19736324
- ptpn3.S (protein tyrosine phosphatase non-receptor type 3 S homeolog): (NF stage 29 and 30, RNA in situ) PMID:15893974
- elp3.L: (NF stage 26, RNA in situ) PMID:27189455
- pitx3.L: (NF stage 33 and 34 to 39, RNA in situ) PMID:16170783; (NF stage 33 and 34, RNA in situ) PMID:22826267
- rmnd5a.L: (NF stage 33 and 34, RNA in situ) PMID:35543155
- sox9.L (SRY-box 9 L homeolog): (NF stage 33 and 34 to 35/36, RNA in situ) PMID:27940157; (NF stage 16 to 18, RNA in situ) PMID:30529252; 8 more
- sema6d.L: (NF stage 28 to 32, RNA in situ) PMID:18985750; (NF stage 29 and 30, RNA in situ) PMID:18985750; 3 more
- trhd.S: (NF stage 11 to 33/34, RNA in situ) PMID:25403746
- ltbp1.S: (NF stage 42, RNA in situ) PMID:12142025
- tent2.S: (NF stage 24 to 33/34, RNA in situ) PMID:25403746
- e2f7.L: (NF stage 31, RNA in situ) PMID:30311321
- nppc.L: (NF stage 32, RNA in situ) PMID:37162198
- pkdcc.2.S: (NF stage 10 to 35/36, RNA in situ) PMID:26270962
- rbm42.L: (NF stage 24 to 33/34, RNA in situ) PMID:25403746
- cyp26a1.L: (NF stage 28, RNA in situ) PMID:18956319; (NF stage 27, RNA in situ) PMID:16875885; 1 more
- ptk2.L: (NF stage 26 to 32, RNA in situ) PMID:28634230
- hoxa11.S: (NF stage 32, RNA in situ) PMID:11472855
- h3-5.L: (NF stage 28, RNA in situ) PMID:15977180
- sox10.L: (NF stage 26 to 33/34, RNA in situ) PMID:20047651; (NF stage 22 to 44, RNA in situ) PMID:16256735; 20 more
- hapln3.L (hyaluronan and proteoglycan link protein 3 L homeolog): (NF stage 23, RNA in situ) PMID:18486123; (NF stage 33 and 34, RNA in situ) PMID:18486123
- tbl1xr1.L: (NF stage 32, RNA in situ) PMID:20308572
- egfr.L: (NF stage 22 to 44, RNA in situ) PMID:16258939; (NF stage 27 to 28, RNA in situ) PMID:16258939
- tex15.L: (NF stage 21, RNA in situ) PMID:17961536
- elk4.S: (NF stage 35 and 36, RNA in situ) PMID:11731264
- a2m.S: (NF stage 29 and 30 to 35/36, RNA in situ) PMID:11335125; (NF stage 29 and 30, RNA in situ) PMID:18410736; 1 more
- enc1.L: (NF stage 10 to 21, RNA in situ) PMID:12972004; (NF stage 24 to 32, RNA in situ) PMID:12972004
- ctcf.L: (NF stage 37 and 38, RNA in situ) PMID:11900981
- bmp4.S (bone morphogenetic protein 4 S homeolog): (NF stage 26 to 28, RNA in situ) PMID:17294367
- erbb2.S (erb-b2 receptor tyrosine kinase 2 S homeolog): (NF stage 22 to 44, RNA in situ) PMID:16258939
- enpp2.L: (NF stage 26, RNA in situ) PMID:19598106; (NF stage 32, RNA in situ) PMID:19598106; 1 more
- baz2b.S: (NF stage 21, RNA in situ) PMID:22826267; (NF stage 31, RNA in situ) PMID:22826267
- anxa2.L (annexin A2 L homeolog): (NF stage 28, RNA in situ) PMID:15977180
- sema4g.S: (NF stage 32, RNA in situ) PMID:18985750; (NF stage 45 to 66, RNA in situ) PMID:18985750
- rfx3.S: (NF stage 24, RNA in situ) PMID:22227339; (NF stage 26, RNA in situ) PMID:22227339
- kmt5c.L: (NF stage 28, RNA in situ) PMID:23382689; (NF stage 24 to 25, RNA in situ) PMID:23382689; 1 more
- nrn1.L: (NF stage 37 and 38 to 45, RNA in situ) PMID:11406826
- prmt1.S: (NF stage 26 to 32, RNA in situ) PMID:28634230
- krt70.S: (NF stage 37 and 38, RNA in situ) PMID:21069826
- cacna1c.S: (NF stage 35 and 36 to 37/38, RNA in situ) PMID:19795515
- gins3.L: (NF stage 32 to 37/38, RNA in situ) PMID:15533822; (NF stage 26, RNA in situ) PMID:15533822
- six4.S: (NF stage 26 to 27, RNA in situ) PMID:11231090; (NF stage 32 to 33/34, RNA in situ) PMID:15223346; 2 more
- wnt6.S: (NF stage 35 and 36, RNA in situ) PMID:22028899
- st8sia1.L: (NF stage 35 and 36, RNA in situ) PMID:18095347
- rcc2.L: (NF stage 27, RNA in situ) PMID:18094028
- gna13.S: (NF stage 35 and 36, RNA in situ) PMID:29530879
- itga6.L: (NF stage 24, RNA in situ) PMID:8756298; (NF stage 32, RNA in situ) PMID:8756298
- cab39.L: (NF stage 29 and 30, RNA in situ) PMID:20503379
- prdx2.L: (NF stage 27 to 28, RNA in situ) PMID:21920462
- atp1b1.S: (NF stage 37 and 38, RNA in situ) PMID:17521625; (NF stage 39, RNA in situ) PMID:19906860; 1 more
- appl1.L: (NF stage 32, RNA in situ) PMID:20568240
- adprh.L: (NF stage 33 and 34, RNA in situ) PMID:32726316
- cap2.L: (NF stage 40, RNA in situ) PMID:19598124
- hoxb7.S: (NF stage 31 to 32, RNA in situ) PMID:7813770
- gabra5.L: (NF stage 33 and 34 to 35/36, RNA in situ) PMID:21384470
- sox5.S: (NF stage 29 and 30, RNA in situ) PMID:22764049; (NF stage 35 and 36, RNA in situ) PMID:22764049
- notch1.S: (NF stage 29 and 30, RNA in situ) PMID:12967562
- mig30.L: (NF stage 31, RNA in situ) PMID:16894599; (NF stage 22 to 44, RNA in situ) PMID:11850177; 2 more
- nop14.L: (NF stage 14 to 18, RNA in situ) PMID:24155242; (NF stage 32, RNA in situ) PMID:24155242; 2 more
- nek2l.S: (NF stage 33 and 34, RNA in situ) PMID:21282601
- bmp5.L: (NF stage 24 to 26, RNA in situ) PMID:28584091; (NF stage 33 and 34 to 35/36, RNA in situ) PMID:28584091; 1 more
- klf7.L: (NF stage 37 and 38, RNA in situ) PMID:26198170
- neurog2.L: (NF stage 22, RNA in situ) PMID:19161242; (NF stage 29 and 30, RNA in situ) PMID:19161242; 2 more
- yes1.L: (NF stage 28 to 31, RNA in situ) PMID:19123139; (NF stage 31, RNA in situ) PMID:19123139
- npr3.L: (NF stage 32, RNA in situ) PMID:37162198
- dvl3.L: (NF stage 35 and 36, RNA in situ) PMID:19618470
- tubb2b.S: (NF stage 35 and 36, RNA in situ) PMID:25793641; (NF stage 29 and 30, RNA in situ) PMID:19161242
- dlx5.L: (NF stage 27 to 28, RNA in situ) PMID:8100768; (NF stage 28, RNA in situ) PMID:15893974; 12 more
- tspan7.L: (NF stage 31, RNA in situ) PMID:22940433; (NF stage 26, RNA in situ) PMID:22940433
- runx1.L: (NF stage 37 and 38, RNA in situ) PMID:21663658; (NF stage 40, RNA in situ) PMID:20433948; 5 more
- bmp3.L (bone morphogenetic protein 3 L homeolog): (NF stage 29 and 30, RNA in situ) PMID:12885561; (NF stage 24, RNA in situ) PMID:12885561
- gdf10.L: (NF stage 41, RNA in situ) PMID:12885561; (NF stage 24, RNA in situ) PMID:12885561
- tle4.S: (NF stage 22, RNA in situ) PMID:10704855; (NF stage 32, RNA in situ) PMID:21089078
- hells.L: (NF stage 28 to 32, RNA in situ) PMID:14729263
- rac1.L: (NF stage 25, RNA in situ) PMID:12049773; (NF stage 33 and 34, RNA in situ) PMID:12049773
- tmem187.S: (NF stage 32, RNA in situ) PMID:12112470
- prdx3.S (peroxiredoxin 3 S homeolog): (NF stage 27 to 28, RNA in situ) PMID:21920462; (NF stage 33 and 34, RNA in situ) PMID:21920462
- bop1.S: (NF stage 28, RNA in situ) PMID:21089078; (NF stage 20 to 25, RNA in situ) PMID:21089078
- kalrn.L: (NF stage 28, RNA in situ) PMID:30844509
- kmt5b.L: (NF stage 28, RNA in situ) PMID:23382689; (NF stage 33 and 34, RNA in situ) PMID:23382689
- c1h19orf25.L: (NF stage 37 and 38, RNA in situ) PMID:18094028
- calb1.L: (NF stage 35 and 36, RNA in situ) PMID:18492243
- nrp1.L: (NF stage 28, RNA in situ) PMID:11836786; (NF stage 28, RNA in situ) PMID:23936116; 5 more
- rad54l.S (RAD54 like S homeolog): (NF stage 28 to 35/36, RNA in situ) PMID:14729263
- mybl2.S: (NF stage 28, RNA in situ) PMID:10187816; (NF stage 29 and 30, RNA in situ) PMID:10187816
- prdx1.S: (NF stage 33 and 34, RNA in situ) PMID:21920462; (NF stage 27 to 28, RNA in situ) PMID:21920462; 1 more
- irf6.S: (NF stage 28, RNA in situ) PMID:19013452; (NF stage 29 and 30, RNA in situ) PMID:19013452
- gtpbp2.L (GTP binding protein 2 L homeolog): (NF stage 35 and 36, RNA in situ) PMID:24858484
- hes5.4.L: (NF stage 24, RNA in situ) PMID:27576864; (NF stage 24 to 28, RNA in situ) PMID:27576864; 2 more
- pfdn6.L: (NF stage 33 and 34, RNA in situ) PMID:26009237
- ttyh3.S: (NF stage 33 and 34 to 35/36, RNA in situ) PMID:25541457; (NF stage 35 and 36 to 37/38, RNA in situ) PMID:25541457
- odc1.L: (NF stage 33 and 34, RNA in situ) PMID:11287202
- hoxb4.S: (NF stage 31 to 32, RNA in situ) PMID:7813770; (NF stage 32, RNA in situ) PMID:21526205
- rdh10.L: (NF stage 33 and 34, RNA in situ) PMID:29217200; (NF stage 33 and 34, RNA in situ) PMID:27320915; 2 more
- slc17a7.L: (NF stage 39 to 40, RNA in situ) PMID:28863786
- ehmt2.L: (NF stage 26 to 32, RNA in situ) PMID:28634230
- pax9.L: (NF stage 35 and 36, RNA in situ) PMID:23401059
- hmgn2.L: (NF stage 28, RNA in situ) PMID:15977180; (NF stage 28, RNA in situ) PMID:18687117
- smad6.L: (NF stage 1 to 35/36, RNA in situ) PMID:9734784; (NF stage 35 and 36, RNA in situ) PMID:9734784; 1 more
- pjvk.L: (NF stage 24, RNA in situ) PMID:15254896; (NF stage 28, RNA in situ) PMID:15254896; 1 more
- h2ax.S: (NF stage 33 and 34, RNA in situ) PMID:20639511
- olfm1.S: (NF stage 35 and 36, RNA in situ) PMID:11784068
- ptbp3.S: (NF stage 33 and 34, RNA in situ) PMID:23124965
- gpat3.L: (NF stage 33 and 34, RNA in situ) PMID:22564474
- tbx1.L (T-box 1 L homeolog): (NF stage 28, RNA in situ) PMID:27940157; (NF stage 28, RNA in situ) PMID:26613046; 1 more
- sall3.L: (NF stage 32, RNA in situ) PMID:8735940; (NF stage 27, RNA in situ) PMID:8734496
- entpd7.L: (NF stage 26, RNA in situ) PMID:16380227
- rfx5.L: (NF stage 24, RNA in situ) PMID:22227339
- nsd2.L (nuclear receptor binding SET domain protein 2 L homeolog): (NF stage 26 to 32, RNA in situ) PMID:28634230; (NF stage 35 and 36, RNA in situ) PMID:31031646; 1 more
- lhx3.L: (NF stage 33 and 34, RNA in situ) PMID:8103491; (NF stage 31, RNA in situ) PMID:8103491
- pcdh8l.S (protocadherin-8-like S homeolog): (NF stage 28, RNA in situ) PMID:21663658
- otx2.S: (NF stage 35 and 36, RNA in situ) PMID:15084460; (NF stage 35 and 36, RNA in situ) PMID:19488965; 2 more
- ssbp2.L: (NF stage 35 and 36, RNA in situ) PMID:37794075; (NF stage 32, RNA in situ) PMID:37794075; 1 more
- stau2.L: (NF stage 32, RNA in situ) PMID:22196400
- rdh10.S: (NF stage 32, RNA in situ) PMID:19141675
- sim2.S: (NF stage 29 and 30 to 35/36, RNA in situ) PMID:11091086; (NF stage 35 and 36, RNA in situ) PMID:11091086
- eya3.L: (NF stage 25 to 37/38, RNA in situ) PMID:17477401
- nkx2-1.L: (NF stage 29 and 30 to 32, RNA in situ) PMID:22185339; (NF stage 37 and 38, RNA in situ) PMID:22185339; 1 more
- gas1.L: (NF stage 26 to 32, RNA in situ) PMID:28634230
- rab11b.S: (NF stage 32, RNA in situ) PMID:20308572
- pa2g4.L (proliferation-associated 2G4 L homeolog): (NF stage 28, RNA in situ) PMID:21089078
- tle5.S: (NF stage 22 to 32, RNA in situ) PMID:21089078; (NF stage 22, RNA in situ) PMID:10704855; 1 more
- elapor2.L: (NF stage 40, RNA in situ) PMID:17475571
- cldn5.L: (NF stage 35 and 36, RNA in situ) PMID:21069826
- pcdh1.L: (NF stage 28, RNA in situ) PMID:11944936
- fbl.L: (NF stage 32, RNA in situ) PMID:35041640
- reep4.S: (NF stage 29 and 30, RNA in situ) PMID:19123125
- nkx3-2.L: (NF stage 37 and 38, RNA in situ) PMID:29942645
- fgfr1.L (fibroblast growth factor receptor 1 L homeolog): (NF stage 29 and 30, RNA in situ) PMID:7655077
- gins1.S: (NF stage 26, RNA in situ) PMID:15533822; (NF stage 33 and 34, RNA in situ) PMID:15533822; 1 more
- foxo4.L: (NF stage 29 and 30, RNA in situ) PMID:19895805
- synj2bp.L: (NF stage 28 to 35/36, RNA in situ) PMID:15606486; (NF stage 28, RNA in situ) PMID:15606486
- kcnq1.L: (NF stage 26, RNA in situ) PMID:18931301
- jup.L: (NF stage 33 and 34, RNA in situ) PMID:1397690; (NF stage 28, RNA in situ) PMID:1397690
- msc.L: (NF stage 33 and 34, RNA in situ) PMID:26042028
- tpmt.L: (NF stage 32, RNA in situ) PMID:12112470
- rock2.L: (NF stage 33 and 34, RNA in situ) PMID:21282601
- nbl1.L (NBL1, DAN family BMP antagonist L homeolog): (NF stage 25, RNA in situ) PMID:11520677; (NF stage 37 and 38, RNA in situ) PMID:11520677; 1 more
- tes.L: (NF stage 22 to 44, RNA in situ) PMID:16554046; (NF stage 35 and 36, RNA in situ) PMID:16554046
- anos1.S: (NF stage 22, RNA in situ) PMID:24360906; (NF stage 17 to 25, RNA in situ) PMID:24360906
- bmp4.L (bone morphogenetic protein 4 L homeolog): (NF stage 25 to 32, RNA in situ) PMID:11044605; (NF stage 35 and 36, RNA in situ) PMID:20201105; 14 more
- rara.L: (NF stage 33 and 34, RNA in situ) PMID:27320915
- hes5.7.L: (NF stage 24 to 33/34, RNA in situ) PMID:27576864
- ctsb.S: (NF stage 28, RNA in situ) PMID:15977180
- kdelr2.L: (NF stage 28, RNA in situ) PMID:16531414
- chd8.L: (NF stage 28 to 35/36, RNA in situ) PMID:14729263
- msx1.L: (NF stage 24 to 27, RNA in situ) PMID:15223346; (NF stage 32 to 33/34, RNA in situ) PMID:15223346; 5 more
- zfp36l2.S: (NF stage 35 and 36, RNA in situ) PMID:23342169; (NF stage 28, RNA in situ) PMID:23342169
- zfp36l1.L: (NF stage 35 and 36, RNA in situ) PMID:23342169; (NF stage 28, RNA in situ) PMID:23342169
- slc25a17.L: (NF stage 33 and 34, RNA in situ) PMID:24801179; (NF stage 27, RNA in situ) PMID:24801179
- dhrs3.L: (NF stage 35 and 36, RNA in situ) PMID:20563993
- pkm.L: (NF stage 26 to 32, RNA in situ) PMID:28634230
- sri.L: (NF stage 29 and 30, RNA in situ) PMID:17651506
- nr2f2.L: (NF stage 33 and 34, RNA in situ) PMID:22562199; (NF stage 28, RNA in situ) PMID:22562199
- lrrn1l.L: (NF stage 37 and 38, RNA in situ) PMID:15254896; (NF stage 28, RNA in situ) PMID:15254896; 1 more
- trib2.S: (NF stage 26, RNA in situ) PMID:15328008; (NF stage 22, RNA in situ) PMID:15328008
- pias4.L: (NF stage 25 to 37/38, RNA in situ) PMID:15496439; (NF stage 28, RNA in situ) PMID:21780242
- ptp4a3.L (protein tyrosine phosphatase type IVA, member 3 L homeolog): (NF stage 33 and 34, RNA in situ) PMID:24376839
- uckl1.L: (NF stage 32 to 37/38, RNA in situ) PMID:21069826
- sobp.L: (NF stage 28 to 29/30, RNA in situ) PMID:34414417; (NF stage 28 to 33/34, RNA in situ) PMID:34414417
- lrp5.L: (NF stage 35 and 36, RNA in situ) PMID:12204281
- got1.S: (NF stage 23, RNA in situ) PMID:19598125
- igf1r.S: (NF stage 37 and 38, RNA in situ) PMID:24733901
- ttyh1.L: (NF stage 35 and 36 to 37/38, RNA in situ) PMID:25541457; (NF stage 25 to 26, RNA in situ) PMID:25541457; 1 more
- hdac2.S: (NF stage 26 to 32, RNA in situ) PMID:28634230
- neurog1.L: (NF stage 41 to 43, RNA in situ) PMID:19161242; (NF stage 20 to 22, RNA in situ) PMID:19161242; 2 more
- pou4f4.L: (NF stage 28, RNA in situ) PMID:27576864; (NF stage 24, RNA in situ) PMID:27576864
- mitf.S (melanocyte inducing transcription factor S homeolog): (NF stage 27, RNA in situ) PMID:15108314
- cldn6.L: (NF stage 13 to 44, RNA in situ) PMID:14516656
- isl2.L: (NF stage 24, RNA in situ) PMID:27576864; (NF stage 28, RNA in situ) PMID:27576864
- fbrsl1.L: (NF stage 37 and 38, RNA in situ) PMID:38501224; (NF stage 27, RNA in situ) PMID:38501224
- sfrp1.L: (NF stage 32, RNA in situ) PMID:23482489; (NF stage 35 and 36, RNA in situ) PMID:9806925; 2 more
- dnaaf5.L (dynein, axonemal, assembly factor 5 L homeolog): (NF stage 35 and 36, RNA in situ) PMID:15254896; (NF stage 28 to 29/30, RNA in situ) PMID:15254896
- smarca4.S: (NF stage 25 to 33/34, RNA in situ) PMID:15576411; (NF stage 33 and 34, RNA in situ) PMID:15576411
- gata4.L: (NF stage 33 and 34, RNA in situ) PMID:19765572
- cdk5r1l.S: (NF stage 11 to 28, RNA in situ) PMID:9192869
- tead2.S: (NF stage 37 and 38, RNA in situ) PMID:17939122; (NF stage 33 and 34, RNA in situ) PMID:17939122
- smad10.S: (NF stage 31, RNA in situ) PMID:10207044
- nkx3-2.S: (NF stage 33 and 34, RNA in situ) PMID:25446275
- ctnnb1.L: (NF stage 26 to 32, RNA in situ) PMID:28634230
- snai2.L (snail family transcriptional repressor 2 L homeolog): (NF stage 27, RNA in situ) PMID:20692252; (NF stage 29 and 30, RNA in situ) PMID:22691402
- frs3.S: (NF stage 35 and 36, RNA in situ) PMID:25446028; (NF stage 25 to 35/36, RNA in situ) PMID:25446028
- robo1.L: (NF stage 33 and 34 to 37/38, RNA in situ) PMID:19961927
- ctdsp2.L: (NF stage 32, RNA in situ) PMID:11784023
- ino80.L: (NF stage 28 to 35/36, RNA in situ) PMID:14729263
- sall1.L: (NF stage 33 and 34, RNA in situ) PMID:15893974
- gpat4.L: (NF stage 33 and 34, RNA in situ) PMID:22564474; (NF stage 37 and 38, RNA in situ) PMID:22564474
- gins2.L: (NF stage 33 and 34, RNA in situ) PMID:15533822; (NF stage 31 to 37/38, RNA in situ) PMID:15533822
- prkcsh.L: (NF stage 28 to 35/36, RNA in situ) PMID:26671672; (NF stage 28, RNA in situ) PMID:26671672
- srd5a2.L: (NF stage 33 and 34, RNA in situ) PMID:27373510
- aurka.L: (NF stage 32, RNA in situ) PMID:24155242; (NF stage 23 to 25, RNA in situ) PMID:24155242; 1 more
- snca.L: (NF stage 28, RNA in situ) PMID:21761485; (NF stage 29 and 30, RNA in situ) PMID:21761485
- pnp.L: (NF stage 22, RNA in situ) PMID:19598125; (NF stage 28, RNA in situ) PMID:19598125
- sdc2.L: (NF stage 28, RNA in situ) PMID:8951790; (NF stage 33 and 34, RNA in situ) PMID:8951790
- bmpr1b.L: (NF stage 35 and 36, RNA in situ) PMID:26780949; (NF stage 28 to 29/30, RNA in situ) PMID:17294367
- nrcam.L: (NF stage 1 to 66, RNA in situ) PMID:27942869
- ddx5.S: (NF stage 26 to 32, RNA in situ) PMID:28634230
- zfand3.S: (NF stage 29 and 30, RNA in situ) PMID:20503379
- dkk1.L (dickkopf WNT signaling pathway inhibitor 1 L homeolog): (NF stage 26, RNA in situ) PMID:10495270; (NF stage 35 and 36, RNA in situ) PMID:22791896
- trio.L: (NF stage 28, RNA in situ) PMID:30844509
- ern1.S: (NF stage 31, RNA in situ) PMID:18191552; (NF stage 26, RNA in situ) PMID:18191552
- prickle3.L: (NF stage 26 to 27, RNA in situ) PMID:26079437; (NF stage 24, RNA in situ) PMID:26079437
- erbb3.L: (NF stage 28, RNA in situ) PMID:16258939
- pax6.L: (NF stage 21 to 22, RNA in situ) PMID:15223346; (NF stage 28, RNA in situ) PMID:19123125
- fgf3.S: (NF stage 29 and 30 to 32, RNA in situ) PMID:9879707
- rel.L: (NF stage 28, RNA in situ) PMID:9593716; (NF stage 15 to 22, RNA in situ) PMID:9593716
- skida1.S: (NF stage 24 to 28, RNA in situ) PMID:16169285
- lmx1b.S: (NF stage 33 and 34, RNA in situ) PMID:12755330; (NF stage 32, RNA in situ) PMID:12755330; 6 more
- rad54l2.L: (NF stage 32, RNA in situ) PMID:14729263; (NF stage 28 to 35/36, RNA in situ) PMID:14729263
- dkk1.S: (NF stage 26, RNA in situ) PMID:10495270; (NF stage 32, RNA in situ) PMID:10495270
- eed.L: (NF stage 33 and 34, RNA in situ) PMID:19877271; (NF stage 35 and 36, RNA in situ) PMID:25617436; 1 more
- dhcr7.L: (NF stage 37 and 38, RNA in situ) PMID:16752377
- tspan3.S: (NF stage 25, RNA in situ) PMID:22940433; (NF stage 32, RNA in situ) PMID:22940433
- notum.L: (NF stage 35 and 36, RNA in situ) PMID:25771893
- wnt2b.L: (NF stage 33 and 34, RNA in situ) PMID:22791896; (NF stage 35 and 36, RNA in situ) PMID:30352852; 3 more
- rarg.S: (NF stage 29 and 30 to 32, RNA in situ) PMID:16839186
- sh3rf1.S: (NF stage 22 to 66, RNA in situ) PMID:16125690
- cdh2.L: (NF stage 32, RNA in situ) PMID:21526205; (NF stage 26 to 50, RNA in situ) PMID:1286211
- dvl2.L: (NF stage 32, RNA in situ) PMID:21896182; (NF stage 23, RNA in situ) PMID:19618470; 1 more
- gsk3b.L: (NF stage 25, RNA in situ) PMID:29555900
- hoxa2.L: (NF stage 29 and 30, RNA in situ) PMID:16222714
- rfx6.L: (NF stage 28, RNA in situ) PMID:21215266
- ppan.L: (NF stage 28, RNA in situ) PMID:21558383; (NF stage 35 and 36, RNA in situ) PMID:21558383
- c9.L: (NF stage 35 and 36, RNA in situ) PMID:18956346; (NF stage 27, RNA in situ) PMID:18956346
- tfap2a.L (transcription factor AP-2 alpha L homeolog): (NF stage 29 and 30, RNA in situ) PMID:11688555; (NF stage 29 and 30, RNA in situ) PMID:24878353; 1 more
- tprkb.L (TP53RK binding protein L homeolog): (NF stage 28, RNA in situ) PMID:34619372
- ddx39a.S: (NF stage 37 and 38, RNA in situ) PMID:19900578; (NF stage 26, RNA in situ) PMID:19900578
- srebf2.L: (NF stage 23 to 25, RNA in situ) PMID:24155242; (NF stage 32, RNA in situ) PMID:24155242; 1 more
- gdnf.L: (NF stage 33 and 34, RNA in situ) PMID:17049928; (NF stage 31, RNA in situ) PMID:17049928
- eif4a3.S: (NF stage 27, RNA in situ) PMID:9334272
- dpysl3.S: (NF stage 32, RNA in situ) PMID:18627098
- gsto1.S: (NF stage 29 and 30, RNA in situ) PMID:15763213
- pmp22.L: (NF stage 40, RNA in situ) PMID:25616247
- sox9.S: (NF stage 37 and 38, RNA in situ) PMID:29217200; (NF stage 22 to 24, RNA in situ) PMID:19718754; 29 more
